Organism: Gallus gallus
Source: Gene Ontology annotations
Aspect: molecular function
Evidence codes: IEA electronic annotation

Genes annotated directly (2):
- DNMT1 (DNA methyltransferase 1): enables, IEA
- DNMT3B (DNA methyltransferase 3 beta): enables, IEA

Further genes annotated to more specific terms (3):
- N6AMT1 (N-6 adenine-specific DNA methyltransferase 1 (putative))
- DNMT3A (DNA methyltransferase 3 alpha)
- METTL4 (methyltransferase like 4)

GO term: DNA-methyltransferase activity
Catalysis of the transfer of a methyl group to a DNA molecule.
Identifier: GO:0009008
Synonyms: deoxyribonucleate methylase activity; deoxyribonucleate methyltransferase activity; deoxyribonucleic acid methylase activity; deoxyribonucleic acid methyltransferase activity; DNA methyltransferase activity; DNA transmethylase activity
Parent terms: is a methyltransferase activity; is a catalytic activity, acting on DNA
Child terms with annotated genes: DNA (cytosine-5-)-methyltransferase activity (3); site-specific DNA-methyltransferase (adenine-specific) activity (2)
